# gga-miR-18b-5p

Organism: Gallus gallus
Source: miRDB v6.0
Method: targets predicted by MirTarget, scored from 50 to 100; a score above 80 is most likely real

Predicted targets, score 80 to 90 (63):
PCMT1, GRB10, MAP3K1, FRYL, ZBTB20, TMIGD1, ATP8A1, BBX, ZNF628, LMO4, RAD51B, SENP5, TDRP, SH3BP5, AEBP2, EPHA5, SORBS2, ASXL2, UCKL1, DUSP16, PDK3, FNDC3B, CA5A, EFCAB11, MAN1C1,
MCCC2L, PDE4D, FAM3C, FKBP14, EPB41L1, CLTCL1, DIRAS2, LOC124416954, MGAT4A, NGLY1, CLCN4, ETV6, HMBOX1, MFSD1, CDK6, MYNN, CCN2, NUP58, SETD1A, FADS2, ISM2, GORASP1, ATXN3, BHLHE41, SLC9A2,
ESR2, YPEL5, GPR174, ANGPTL7, IGDCC3, CBX7, CLPTM1L, ENC1, JMY, SUCO, HIF1A, PPP2R5A, PHF2

Predicted targets, score 90 to 100 (33):
NEDD4, MBOAT2, GOLGA3, CBP6P1B, KLHL20, LANCL3, PIK3R5, PHF19, SOS1, IGF2, TMX4, INSIG2, PHC3, ERI1, ZNF367, WDFY1, MAL2, SAV1, FRS2, IRF2, MAP7D1, TRIB2, SH3BP4, FBXL3, YEATS2,
ADD3, METAP1, KLF11, NEDD9, RORA, SLC6A13, SHISA5, AFF4

Transcript models since retired from RefSeq, score 80 or more (64):
- XM_001233571
- XM_004935980
- XM_004935981
- XM_004935987
- XM_004937253
- XM_004949251
- XM_015275701
- XM_015276157
- XM_015276158
- XM_015277592
- XM_015278887
- XM_015278888
- XM_015278889
- XM_015278958
- XM_015281839
- XM_015283193
- XM_015283194
- XM_015283200
- XM_015283516
- XM_015283517
- XM_015284116
- XM_015285120
- XM_015285128
- XM_015285391
- XM_015285473
- XM_015285476
- XM_015285570
- XM_015285571
- XM_015285572
- XM_015285573
- XM_015285574
- XM_015285575
- XM_015285576
- XM_015285577
- XM_015285578
- XM_015285579
- XM_015285580
- XM_015285581
- XM_015285582
- XM_015285583
- XM_015285584
- XM_015285585
- XM_015285587
- XM_015285588
- XM_015285589
- XM_015285591
- XM_015285595
- XM_015285597
- XM_015285598
- XM_015285599
- XM_015286513
- XM_015286525
- XM_015288813
- XM_015289726
- XM_015291879
- XM_015292589
- XM_015292590
- XM_015294033
- XM_015296226
- XM_015296227
- XM_015296236
- XM_015298628
- XM_015299236
- XM_418589
